# Golgi trans cisterna membrane

Organism: Gallus gallus
Source: Gene Ontology annotations
Aspect: cellular component
Evidence codes: IEA electronic annotation

The lipid bilayer surrounding any of the thin, flattened compartments that form the trans portion of the Golgi complex.

Genes annotated directly (1):
- SGMS1 (sphingomyelin synthase 1): is active in, IEA

Identifier: GO:1990676
Synonyms: trans-Golgi cisterna membrane
Parent terms: is a Golgi cisterna membrane; part of Golgi trans cisterna
